Organism: Rattus norvegicus
Source: Alliance of Genome Resources disease annotations
Evidence codes: IEA electronic annotation

Associated genes (3):
- Foxi1 (forkhead box I1): implicated via orthology, IEA based on FOXI1 (Hsa)
- Kcnj10 (potassium inwardly-rectifying channel, subfamily J, member 10): implicated via orthology, IEA based on KCNJ10 (Hsa)
- Slc26a4 (solute carrier family 26 member 4): implicated via orthology, IEA based on SLC26A4 (Hsa)

Disease: autosomal recessive nonsyndromic deafness 4
An autosomal recessive nonsyndromic deafness that has material basis in mutation in the SLC26A4 gene on chromosome 7q22.
Identifier: DOID:0110498
Synonyms: autosomal recessive deafness 4; AUTOSOMAL RECESSIVE NONSYNDROMIC HEARING LOSS 4; DFNB4; ENLARGED VESTIBULAR AQUEDUCT SYNDROME; FOXI1-RELATED CONDITION; neurosensory nonsyndromic recessive deafness 4
Parent terms: is a enlarged vestibular aqueduct; is a autosomal recessive nonsyndromic deafness
